Organism: Candida dubliniensis CD36
Source: Gene Ontology annotations
Aspect: molecular function
Evidence codes: IEA electronic annotation

Genes annotated directly: enables, IEA (11):
- CD36_16740 (uncharacterized protein)
- CD36_72520
- CD36_72560
- LIP1 (Lip1p)
- LIP10 (Lip10p)
- LIP2 (Lip2p)
- LIP3 (Lip3p)
- LIP4 (Lip4p)
- LIP6 (Lip6p)
- LIP7 (Lip7p)
- LIP8 (Lip8p)

GO term: triacylglycerol lipase activity
Catalysis of the reaction: a triacylglycerol + H2O = a diacylglycerol + a fatty acid + H+.
Identifier: GO:0004806
Synonyms: TAG activity; triglyceride lipase activity
Parent terms: is a lipase activity; is a carboxylic ester hydrolase activity
